POLQ (Homo sapiens): relations recorded in curated interaction databases

POLQ interacts with AP2S1 (BioGRID) [PMID 17353931]; DNAJA3 (BioGRID) [PMID 35271311]; HEXIM1 (BioGRID) [PMID 29845934]; HSPA4 (BioGRID) [PMID 35271311]; LRIF1 (HPRD) [PMID 16169070]; MAGEA9 (BioGRID) [PMID 33961781]; MAGEA9B (BioGRID) [PMID 33961781]; MAPK9 (HPRD) [PMID 16189514]; MRE11 (BioGRID) [PMID 34348893]; OBSL1 (BioGRID) [PMID 31343991]; PRPF40A (BioGRID) [PMID 35271311]; PTGES3 (BioGRID) [PMID 33961781]; RAD51 (IntAct/DIP) [PMID 25642963]; RALY (HPRD) [PMID 16169070]; RBM25 (IntAct/BioGRID) [PMID 30021884, 35271311]; SLFN11 (BioGRID) [PMID 33536335]; SLX4 (BioGRID) [PMID 37071664]; TBP (HPRD) [PMID 16169070]; TCERG1 (BioGRID) [PMID 35271311]; VIRMA (BioGRID) [PMID 29507755]; XRCC1 (BioGRID) [PMID 34348893].